Organism: Homo sapiens
Source: Harmonizome dataset GO Molecular Function Annotations 2015
Set type: molecular function

Genes (48):
- SETMAR (SET and mariner transposase domain methyltransferase)
- SUV39H1 (SUV39H1 histone lysine methyltransferase)
- SETD1A (SET domain containing 1A, histone lysine methyltransferase)
- WDR82 (WD repeat domain 82)
- PRDM9 (PR/SET domain 9)
- EEF2KMT (eukaryotic elongation factor 2 lysine methyltransferase)
- PRDM6 (PR/SET domain 6)
- KMT2D (lysine methyltransferase 2D)
- SETD7 (SET domain containing 7, histone lysine methyltransferase)
- MEN1 (menin 1)
- WDR5 (WD repeat domain 5)
- METTL21C (methyltransferase 21C, AARS1 lysine)
- CAMKMT (calmodulin-lysine N-methyltransferase)
- KMT2A (lysine methyltransferase 2A)
- METTL21A (methyltransferase 21A, HSPA lysine)
- NSD3 (nuclear receptor binding SET domain protein 3)
- KMT5B (lysine methyltransferase 5B)
- SETD2 (SET domain containing 2, histone lysine methyltransferase)
- VCPKMT (valosin containing protein lysine methyltransferase)
- EZH2 (enhancer of zeste 2 polycomb repressive complex 2 subunit)
- SETDB2 (SET domain bifurcated histone lysine methyltransferase 2)
- KMT2B (lysine methyltransferase 2B)
- PRDM8 (PR/SET domain 8)
- SMYD2 (SET and MYND domain containing 2)
- ASH1L (ASH1 like histone lysine methyltransferase)
- SETD3 (SET domain containing 3, actin N3(tau)-histidine methyltransferase)
- EZH1 (enhancer of zeste 1 polycomb repressive complex 2 subunit)
- RBBP5 (RB binding protein 5, histone lysine methyltransferase complex subunit)
- SMYD3 (SET and MYND domain containing 3)
- PRDM2 (PR/SET domain 2)
- SETD6 (SET domain containing 6, protein lysine methyltransferase)
- KMT2E (lysine methyltransferase 2E (inactive))
- IRF4 (interferon regulatory factor 4)
- SETDB1 (SET domain bifurcated histone lysine methyltransferase 1)
- KMT2C (lysine methyltransferase 2C)
- EHMT2 (euchromatic histone lysine methyltransferase 2)
- EHMT1 (euchromatic histone lysine methyltransferase 1)
- ASH2L (ASH2 like, histone lysine methyltransferase complex subunit)
- KMT5A (lysine methyltransferase 5A)
- NSD1 (nuclear receptor binding SET domain protein 1)
- DOT1L (DOT1 like histone lysine methyltransferase)
- SUV39H2 (SUV39H2 histone lysine methyltransferase)
- KMT5C (lysine methyltransferase 5C)
- PRDM7 (PR/SET domain 7)
- CXXC1 (CXXC finger protein 1)
- SMYD1 (SET and MYND domain containing 1)
- SETD1B (SET domain containing 1B, histone lysine methyltransferase)
- NSD2 (nuclear receptor binding SET domain protein 2)

Set: protein-lysine n-methyltransferase activity
Catalysis of the transfer of a methyl group from S-adenosyl-L-methionine to the epsilon-amino group of a lysine residue in a protein substrate. (Gene Ontology, GO_0016279)
Link: http://amigo.geneontology.org/amigo/term/GO:0016279
